Disease: NEURODEVELOPMENTAL DISORDER WITH DYSMORPHIC FACIES AND CEREBELLAR HYPOPLASIA
Species: Rattus norvegicus
Database: Rat Genome Database disease ontology annotations
Description: This is an autosomal recessive disorder characterized by global developmental delay and intellectual disability. Brain imaging shows abnormalities of the cerebellum.
Identifier: DOID:9007202
Synonyms: EXOC2-RELATED DISORDER; NEDFACH
Parent terms: is a cerebellar hypoplasia; is a Facies
Evidence codes: ISO sequence orthology

Genes annotated directly (1):
- Exoc2 (exocyst complex component 2): ISO from OMIM; ISO from ClinVar PMID:25741868
